# ZNF131 (zinc finger and BTB domain containing 35)

Organism: Homo sapiens
Source: ChEA3 tissue library, upper GI
Content: genes co-expressed with the factor in samples of this tissue

Co-expressed genes (300):
ANKRD30BP2, RAB28P5, SMIM10, LASP1NB, DHX57, IDO2, CARINH, RAD1, OIP5, HMGN2, SLC25A34, NPM1P25, ZCCHC17, RPS15P5, RP11-331G2.6, DNAJC18, TYRP1, HMGN2P4, RP11-89K11.1, CTD-2651C21.3, LRTM3, PDE11A, RP11-848P1.9, RP1-121G13.3, RP11-33O4.2,
ZNF90P1, SDC2, RP11-385D13.1, IFT25, PAAF1, COX6CP17, HNRNPA1L3, NTM, RP11-17M15.2, LAPTM4A, AC111200.2, SMARCE1P2, RP11-1070B7.1, OR7E12P, RP11-91I11.1, H4C11, ERLEC1P1, CEP85, RP11-54D18.4, ZNF415, SUZ12P1, TOMM22P5, TMEM100, SCML1, RPL6P8,
RAD21L1, FRMPD1, HNF4GP1, RP4-800M22.1, FOXG1, IFITM9P, AC007875.2, GPR21, HLA-DQB2, ZNF500, RP11-804H8.5, PHB1P10, IL21R, CCNB3, CDK11B, RP11-101E5.7, ZSCAN32, CRISPLD1, FBXO24, PRIM2, SFRP4, ZNF595, HSPB1P1, LSM14A, AS3MT,
ABCG4, RPS24P17, AC003989.3, INSL6, C1orf146, RP11-176H8.1, NPY1R, CKAP2L, RPL21P127, NOX5, AGGF1, RP11-24B13.2, NLGN4X, SERTM1, ZNF781, AC090804.1, RPL36P18, CENPK, SPIN4, ZNF384, RP11-152F13.10, PGPEP1L, TRIM72, SCML2, TRPC3,
ARHGAP19-SLIT1, RP1-138B7.4, RP11-307I14.2, HELLS, RPSAP27, ZNF891, ASS1P2, NOTCH2NLA, HLA-K, ZNF644, ZKSCAN3, MTFR1L, NUSAP1, ZNF519, GPR179, SHISAL2A, KIAA0586, CAMK2A, MDM4, RP11-723O4.6, LY6G6E, ZNF765, EIF4A1P9, SRSF10, GLIPR1,
L3MBTL1, TBC1D3I, SGO2, AC118758.1, SPATA6L, MS4A14, PLD3, HOXB7, RP11-1223D19.1, ZNF80, TIMM10, CCNA2, LSM3, AC016577.1, DIPK1B, FAM178B, RPL23AP23, PDE4DIPP4, RP11-889L3.4, FTLP10, RPL7P58, ASB3, E2F7, AC002429.5, SHISA7,
CNIH3, RFC3, GJC3, TTC5, RP11-572F4.1, RP11-726G1.1, HSPE1P9, DBF4, PSMA2P3, RP11-242C24.2, CLEC12B, IFT74, CDKN1B, WDR89, SPATA31G1, RSRC1, AP000347.4, MLLT10, ZNF839, TUBB4AP1, AC016582.2, HMGB1P4, SLC71A3P, BDNF, RPL23AP52,
COX8A, ZNF608, RPS23P2, RP11-140L24.3, PIGU, CCDC14, CTC-512J14.1, CDC123, CLK1, OSCAR, RP11-480I12.9, TUBAP2, RPL34P26, GAGE10, AC091654.7, H2BC27P, MTND4P15, RP11-506B6.7, PCLAF, HLA-J, SMIM35, RP11-317G22.2, MYL6B, FAM216A, INHBE,
TPTE2P1, GARIN6, CTD-3035D6.1, FAM151B, LY75, TTC28, RPL23AP74, RNASEH2B, ILKAP, SCNM1, MRPS17P1, TSHZ2, BARD1, CALCRL, RPS2P55, RHOBTB3, SNRPCP8, TMEM191C, ACYP2, PSMC1P3, DDIT3, AP000687.1, CPAP, MRPS9, DUTP8,
MZT1, SEPTIN12, SLX4IP, CPQ, SLC17A4, RP11-382B18.5, AMN1, MRPL36, ATOX1, HLA-DPB2, RPL18, INIP, GFI1B, RP11-200A13.2, ZNF124, MKRN3, NDN, POLR2J3, ACSM3, AC007326.1, RP11-673C5.1, RP11-624D20.1, NMD3P1, RAET1E, RP11-383G6.4,
TLR10, STEAP1B, RP3-468K18.5, PGM3, KIZ, MEAF6, TYMS, CSPG4P12, CRIPTO3, SRGAP2C, AP000721.4, H4C3, USPL1, TUBBP1, ANKS1B, C1orf167, RP3-509L4.3, LGALS1, ZNF25, TFPI, AC006461.2, MFAP4, ETFRF1, DET1, SPNS1,
RPL23AP34, PCDHA5, SLCO5A1, SLITRK1, LZTS1, HCAR1, LARGE1, H3-3A, CCDC25, SLC35D4, ESCO2, GOLGA8Q, AHDC1, ZNF639, SRGAP2B, MTRNR2L12, DCP1A, PMP22, DNAL1, OR2A42, ACTG1P21, INPP5B, RP11-211G3.2, TLE1P1, RP11-632K20.2
